Smarcc1 (SWI/SNF related BAF chromatin remodeling complex subunit C1)
Mus musculus, TFLink, small- and large-scale evidence

Targets (3191):
1810010H24Rik, 1810024B03Rik, 1810062G17Rik, 2210418O10Rik, 2310009B15Rik, 2310022A10Rik, 2310061I04Rik, 2410002F23Rik, 2610008E11Rik, 4933406P04Rik, 6030452D12Rik, 6430550D23Rik, 6820408C15Rik, A4galt, Aacs, Aamdc, Aarsd1, Aasdhppt, Abat, Abca2, Abca7, Abcb10, Abcb1b, Abcb8, Abcf2,
Abcg1, Abcg2, Abhd11, Abhd16a, Abhd17b, Abhd6, Abhd8, Abi2, Abl1, Abl2, Ablim2, Abraxas1, Abtb3, Acaca, Acacb, Acads, Acan, Acap3, Acat3, Acer2, Acin1, Ackr3, Acly, Acot11, Acot7,
Acox1, Acrbp, Acsl1, Acta2, Actg1, Actl6b, Actn1, Actn2, Actn4, Actr3, Actr5, Acvr1b, Acvr2b, Acyp1, Adam15, Adam17, Adam19, Adam22, Adam32, Adamts15, Adamtsl4, Adat1, Adcy9, Adcyap1r1, Add1,
Adgrb3, Adgrl2, Adgrv1, Adh4, Adh5, Adipor1, Adnp, Ado, Adpgk, Adprs, Adra1d, Adrm1, Adsl, Aebp2, Afap1l2, Aff1, Afg1l, Aftph, Agl, Ago1, Ago2, Ago3, Agpat1, Agps, Agrp,
Ahctf1, Ahcyl1, Ahcyl2, Ahdc1, Aim2, Aip, Ajap1, Ak3, Ak5, Ak7, Ak9, Akain1, Akap10, Akap7, Akap8l, Akap9, Aknad1, Akr7a5, Aktip, Alcam, Aldh7a1, Aldoa, Aldoart2, Alg11, Alg6,
Alg8, Alkbh3, Alkbh4, Alkbh5, Alox12e, Alpk3, Ambra1, Amotl2, Angel1, Angpt1, Angptl2, Ank, Ank1, Ankfy1, Ankhd1, Ankmy1, Ankrd10, Ankrd12, Ankrd13d, Ankrd24, Ankrd27, Ankrd34a, Ankrd45, Ankrd6, Ankrd9,
Anks3, Anks6, Ano10, Anp32a, Anxa5, Aoc1, Aox1, Ap2a2, Ap3m2, Ap4e1, Ap5b1, Apbb2, Apc2, Aph1a, Aph1b, Aplp1, Apoc1, Apon, Appbp2, Appl1, Aprt, Aqp3, Aqp7, Arf1, Arf2,
Arf3, Arfip1, Arfip2, Arhgap21, Arhgap23, Arhgap24, Arhgap28, Arhgap29, Arhgap33, Arhgap39, Arhgap8, Arhgef1, Arhgef10l, Arhgef11, Arhgef16, Arhgef2, Arid2, Arid3b, Arid4b, Arid5a, Arid5b, Arih1, Ark2c, Ark2n, Arl16,
Arl4c, Arl5b, Arl5c, Armc1, Armc5, Arnt, Arpc1a, Arpc2, Arpc3, Arpc4, Arpc5, Arrb2, Arrdc1, Arrdc3, Arsa, Artn, Arv1, Asap2, Asb13, Asb15, Ascc2, Asf1b, Asnsd1, Aspa, Asph,
Aspscr1, Ass1, Asxl2, Atad2, Atad2b, Atad3a, Atf2, Atf6b, Atg10, Atg16l1, Atg4d, Atg5lrt, Atl2, Atmin, Atn1, Atoh1, Atosa, Atox1, Atp11b, Atp13a2, Atp1b1, Atp1b2, Atp1b3, Atp23, Atp2a2,
Atp2b1, Atp2c1, Atp5f1c, Atp5mc2, Atp6v0a1, Atp6v0e2, Atp6v1a, Atp6v1c1, Atp6v1g2, Atp7b, Atp8a1, Atp8b3, Atp8b5, Atr, Atraid, Atrip, Aup1, Aurka, Auts2, Avpi1, Axin1, Axin2, Azin1, B3galnt2, B3galt4,
B3gat3, B3glct, B3gnt8, B4galnt3, B4galt1, B4galt3, B4galt6, B930094E09Rik, B9d1, Bace1, Bag1, Bahd1, Baiap2, Baiap2l1, Bambi, Banf1, Banp, Baz2b, Bbc3, Bbs10, Bbs4, Bcas1, Bcat1, Bcat2, Bckdha,
Bcl10, Bcl2l1, Bcl2l11, Bcl2l13, Bcl7c, Bclaf1, Bclaf3, Bicc1, Bicdl1, Bid, Birc6, Bloc1s1, Bmpr2, Bnc2, Bola3, Bop1, Borcs5, Borcs6, Borcs8, Brd1, Brd10, Brd2, Brd9, Brip1, Brix1,
Brms1l, Brsk1, Brwd1, Bscl2, Bsdc1, Btbd2, Btbd7, Btbd9, Btd, Btg3, Btrc, Bud13, Bzw1, C1qbp, C1ql4, C1rl, C2cd3, C8b, Cables2, Cacna2d2, Cacna2d4, Cacnb2, Cacnb3, Cacng2, Cactin,
Cad, Cadm3, Calcoco1, Cald1, Calhm5, Calm1, Calm2, Calm3, Calu, Camk2b, Camkk1, Camkk2, Caml, Camp, Cand1, Cant1, Capn10, Capn5, Capn7, Caprin1, Caps2, Capza2, Capzb, Carf, Carhsp1,
Carnmt1, Cars2, Casp12, Castor1, Cav1, Cavin1, Cavin4, Cbfa2t2, Cbl, Cbs, Cbx5, Cc2d1b, Cc2d2a, Ccdc102a, Ccdc126, Ccdc127, Ccdc134, Ccdc14, Ccdc141, Ccdc148, Ccdc158, Ccdc174, Ccdc40, Ccdc60, Ccdc8,
Ccdc82, Ccdc86, Ccdc88a, Ccdc9, Ccdc92, Ccdc97, Ccdc9b, Ccl9, Ccn1, Ccn2, Ccn4, Ccna2, Ccnj, Ccnjl, Ccr1, Ccr8, Ccser2, Cct2, Cct3, Cct4, Cd151, Cd46, Cd82, Cdan1, Cdc123,
Cdc25c, Cdc27, Cdc37, Cdc42bpb, Cdc42bpg, Cdc42ep2, Cdc42ep3, Cdc42ep4, Cdc42se2, Cdc6, Cdc73, Cdca2, Cdca4, Cdca5, Cdh1, Cdh17, Cdh3, Cdin1, Cdk11b, Cdk14, Cdk15, Cdk2ap1, Cdk5r1, Cdk6, Cdk8,
Cdkl2, Cdkn1a, Cdkn2aip, Cdt1, Celf5, Celf6, Celsr1, Celsr2, Cemip, Cemip2, Cenpa, Cep104, Cep120, Cep152, Cep164, Cep170b, Cep55, Cep63, Cep70, Cep76, Cep83, Cep85, Cercam, Cert1, Cetn4,
Cfap206, Cfap20dc, Cfap251, Cfap36, Cfap410, Cfap54, Cfap74, Cfap97, Cfh, Cflar, Cggbp1, Cgrrf1, Chac1, Chchd3, Chchd4, Chchd7, Chd2, Chd3, Chd8, Chd9, Chfr, Chit1, Chka, Chmp2a, Chmp4b,
Chmp5, Chpt1, Chrnb4, Chst12, Chst7, Chst8, Chtf18, Cib1, Ciita, Cilk1, Cinp, Cipc, Cirbp, Cisd3, Cited4, Ckap2, Cks2, Clcn2, Clcn3, Clcn6, Cldn4, Cldn9, Cldnd1, Clec14a, Clic1,
Clic4, Clk1, Cln8, Clock, Clptm1l, Clspn, Clstn2, Clu, Clvs2, Clybl, Cmpk1, Cmtm4, Cmtm6, Cmya5, Cnbd2, Cnn3, Cnnm2, Cnot1, Cnot10, Cnot4, Cnot7, Cnpy1, Cnst, Cntn4, Coa7,
Cog1, Col12a1, Col15a1, Col22a1, Col6a2, Colgalt1, Comt, Copa, Copg2, Cops5, Cops7a, Cops7b, Coro1b, Coro7, Cotl1, Cox11, Cox14, Cox19, Cox20, Cox4i1, Cox5a, Cox6a1, Cox6b2, Coxfa4, Cp,
Cpe, Cplane1, Cpne4, Cpsf1, Cpt2, Cracdl, Crat, Crb2, Creb5, Crebl2, Creld1, Crem, Crip2, Crk, Crkl, Crlf3, Crls1, Crocc, Crot, Crtc1, Crtc2, Crtc3, Crxos, Cry2, Crybg2,
Crygn, Cryzl1, Csgalnact2, Csnk1a1, Cspg4b, Cspp1, Csrnp2, Cstf1, Ctbp1, Ctcf, Ctdsp2, Ctdspl, Ctnna3, Ctnnal1, Ctps1, Ctsl, Ctxn1, Cuedc1, Cuedc2, Cul4a, Cul7, Cuta, Cux1, Cwc25, Cwf19l1,
Cyb561, Cyb561d1, Cyb5a, Cyb5d2, Cyb5r1, Cyb5r4, Cycs, Cyld, Cyp2d12, Cyp2j13, Cyp46a1, Cyp4a14, Cyp4f17, Cyren, Cyrib, Cyth1, Cyth3, D930020B18Rik, Daam1, Dab2, Dab2ip, Dact3, Dag1, Dagla, Dapk3,
Dars1, Dbn1, Dbnl, Dbx2, Dcaf10, Dcaf12, Dcaf15, Dcaf17, Dcaf6, Dcakd, Dcbld2, Dck, Dclk1, Dclre1c, Dcp1b, Dctn1, Dctn2, Dctn6, Dctpp1, Dcun1d3, Dda1, Ddah2, Ddb1, Ddb2, Ddi1,
Ddit4, Ddit4l, Ddr1, Ddrgk1, Ddx50, Decr2, Dedd2, Defb34, Degs1, Dennd2c, Dennd3, Dennd4c, Denr, Depdc1b, Depdc5, Derl3, Deup1, Dexi, Dffa, Dffb, Dgat1, Dgcr2, Dgkd, Dgke, Dgkq,
Dgkz, Dguok, Dhcr24, Dhcr7, Dhrs13, Dhrs7, Dhrs9, Dhx16, Dhx30, Dhx32, Dhx9, Diaph1, Dip2a, Dip2b, Dip2c, Dis3l2, Disp3, Dlc1, Dlg4, Dlgap4, Dmac2, Dmap1, Dmwd, Dnaaf19, Dnaaf6,
Dnah14, Dnai1, Dnaja3, Dnajb1, Dnajb5, Dnajb9, Dnajc1, Dnajc10, Dnajc2, Dnajc3, Dnajc7, Dnajc9, Dnal1, Dnm3, Dnmt1, Dnmt3a, Dnmt3l, Dnttip1, Dnttip2, Dock9, Dok4, Donson, Dop1b, Dot1l, Dpf1,
Dph5, Dpp3, Dpp7, Dpp8, Dppa5a, Dpy19l3, Dpysl2, Dpysl5, Draxin, Drg1, Drosha, Dse, Dsel, Dst, Dstyk, Dtnb, Dtwd1, Duoxa1, Dus1l, Dusp1, Dusp13, Dusp14, Dusp23, Dusp28, Dusp6,
Dusp7, Dut, Dux, Duxf4, Dvl3, Dync1h1, Dync1li1, Dynll1, Dynll2, Dynlt1, Dyrk1b, Dyrk3, Dzip1l, E030030I06Rik, E2f3, E2f8, Eaf2, Ebag9, Ebpl, Echdc3, Eci1, Edc4, Edrf1, Eea1, Eef1d,
Eepd1, Efcab14, Efemp1, Efna3, Efna4, Efr3b, Eftud2, Egr1, Ehbp1, Ehmt1, Ei24, Eif1, Eif1ad, Eif2ak4, Eif2b1, Eif2b4, Eif3d, Eif3j1, Eif4a1, Eif4a2, Eif4ebp2, Eif4g1, Eif4g3, Eif5, Eif5a,
Eif5b, Elac2, Elf1, Elk3, Elk4, Elmo1, Eloc, Elovl6, Emc1, Emc2, Emc8, Emilin1, Eml5, Emp1, Enc1, Enho, Enoph1, Enthd1, Entpd1, Entpd7, Eogt, Ep400, Epas1, Epb41l2, Epc1,
Epdr1, Ephb3, Ephb4, Ephb6, Ephx1, Epm2aip1, Epn1, Epn2, Epo, Epop, Eps8, Ercc2, Ergic1, Ergic3, Erlin2, Erp29, Erp44, Esco2, Etf1, Etfbkmt, Etnk2, Ets1, Etv3, Etv5, Evi5,
Evi5l, Evl, Exosc1, Exosc3, Exosc5, Exosc7, Extl3, Eya3, Ezh2, F2r, Fa2h, Faap100, Fads3, Fah, Fam110a, Fam111a, Fam114a1, Fam120b, Fam133b, Fam135a, Fam13b, Fam13c, Fam161a, Fam187b, Fam216a,
Fam219a, Fam222b, Fam227b, Fam234a, Fam241a, Fam50b, Fam53a, Fam98b, Fanca, Fancm, Fank1, Fastk, Fat4, Fbf1, Fblim1, Fbln1, Fbxl16, Fbxl20, Fbxl3, Fbxo11, Fbxo25, Fbxo30, Fbxo33, Fbxo4, Fbxo41,
Fbxo43, Fbxo46, Fbxo7, Fbxo9, Fcgrt, Fcho2, Fchsd2, Fdft1, Fdxr, Fem1a, Fem1c, Fermt1, Fermt2, Ferry3, Fev, Fgd3, Fgf2, Fgf4, Fgfr1, Fgfr2, Fhad1, Fhdc1, Fhip2a, Fhl3, Fhl4,
Fhod1, Fibp, Ficd, Fimp1, Fip1l1, Fitm2, Fkbp3, Fkbp9, Flot1, Flot2, Flt3l, Flvcr1, Flvcr2, Flywch1, Fmn2, Fmnl3, Fn1, Fn3krp, Fndc1, Fosl2, Foxa3, Foxm1, Foxo6, Foxp1, Fpgs,
Frat2, Frmd5, Frmpd1, Frs2, Frs3, Fryl, Fscn1, Fsd1, Fstl1, Fstl5, Ftl1, Fubp3, Fuom, Fyn, Fzd6, Fzd9, Fzr1, G2e3, Gabarap, Gabbr1, Gadd45b, Gak, Galnt10, Galt, Gamt,
Gan, Garin1a, Garnl3, Gas2, Gatad1, Gatad2a, Gatad2b, Gca, Gcdh, Gcnt2, Gdi2, Gdpd1, Gdpd5, Gdpgp1, Get1, Gfap, Gfer, Gfpt2, Gga2, Ggnbp2, Ggps1, Gin1, Ginm1, Gipc1, Git2,
Glb1l2, Glce, Gle1, Gli2, Gli3, Glis1, Glis3, Glo1, Glra1, Glrx2, Glrx3, Gls, Glt28d2, Gltp, Glud1, Gm10406, Gm10643, Gm10644, Gm10715, Gm10717, Gm10718, Gm10719, Gm10720, Gm10722, Gm10964,
Gm11011, Gm11146, Gm11168, Gm11541, Gm12728, Gm14137, Gm14401, Gm1553, Gm16253, Gm17535, Gm20441, Gm20449, Gm20518, Gm20695, Gm20708, Gm21411, Gm21738, Gm21976, Gm27021, Gm27029, Gm28051, Gm28778, Gm29427, Gm37240, Gm42878,
Gm43720, Gm4861, Gm49342, Gm5113, Gm5444, Gm5464, Gm5475, Gm5617, Gm5627, Gm6793, Gm6871, Gm7694, Gm9903, Gmcl1, Gmfg, Gmppb, Gmpr2, Gmps, Gna12, Gna13, Gnai2, Gnas, Gnat1, Gnb1l, Gnb2,
Gng8, Gnl3, Gnpda1, Golgb1, Golim4, Golm2, Gon7, Gopc, Gorasp1, Gorasp2, Gosr2, Gpam, Gpc2, Gpcpd1, Gpd1l, Gpi1, Gpn3, Gpr146, Gpr157, Gpr19, Gpr20, Gprc5a, Gpx3, Gpx4, Gramd2b,
Grb2, Greb1, Grhl1, Grhl3, Grhpr, Grik2, Grik4, Grin1, Grina, Grk4, Gse1, Gsk3a, Gsk3b, Gspt2, Gsto1, Gstp1, Gstt3, Gtf2a1, Gtf2a2, Gtf2b, Gtf2h3, Gtf2h4, Gtf2h5, Gtf3a, Gtf3c1,
Gtpbp10, Gtpbp2, Gtpbp6, Gyg1, Gys1, H2-K1, H2-Q7, H2az1, H2bc4, H60b, H6pd, Hacd2, Hacl1, Hars1, Haspin, Haus5, Haus6, Hc, Hcn3, Hcn4, Hcrtr1, Hdac1, Hdac4, Hdac5, Hdgf,
Hdhd2, Hdhd5, Heatr5a, Hebp2, Heca, Hectd4, Hepacam2, Herc1, Hes1, Hes6, Hexb, Hexd, Hey2, Heyl, Hgs, Hibadh, Hibch, Hic2, Hid1, Higd1a, Hikeshi, Hilpda, Hinfp, Hint1, Hivep1,
Hjurp, Hk1, Hk2, Hlf, Hmbox1, Hmces, Hmg20b, Hmgb1, Hmgn3, Hmox2, Hnrnpa0, Hnrnpdl, Hnrnpf, Hnrnph3, Hnrnpl, Hnrnpll, Homer3, Homez, Hook1, Hook2, Hopx, Hoxa7, Hp1bp3, Hpca, Hpcal1,
Hpcal4, Hpf1, Hps6, Hras, Hrh3, Hrob, Hs2st1, Hsd17b11, Hsd17b12, Hsd17b14, Hsd17b8, Hsd3b3, Hsf1, Hsf2, Hspa5, Hspa8, Hspa9, Hspd1, Hspe1, Hspg2, Htra1, Htra2, Hunk, Hus1, Hvcn1,
Hycc1, Icmt, Idh1, Idh2, Ido2, Ier3ip1, Iffo2, Ifi211, Ifna13, Ifnar1, Ifnar2, Ift122, Ift172, Ift25, Ift27, Ift38, Ift54, Igdcc3, Igf1, Igfbp3, Igfbp4, Ighv1-67, Igsf8, Igsf9b, Il18rap,
Il1r1, Il1rap, Il1rl1, Il1rn, Il33, Il6ra, Ilrun, Imp4, Impa2, Impdh1, Inava, Inca1, Ing1, Ing2, Ing5, Inha, Ino80, Ino80b, Ino80d, Inpp5a, Inpp5e, Inpp5f, Inpp5k, Inppl1, Ints14,
Ints4, Ints6, Ints7, Ints8, Ints9, Invs, Ip6k1, Ip6k2, Ipo5, Ipo9, Irf2bpl, Irf9, Irgq, Irx2, Isca1, Isca2, Isl2, Itga3, Itga4, Itgav, Itgb1, Itgb7, Itm2c, Itpka, Itsn1,
Izumo4, Jade3, Jtb, Jup, Kansl1, Katnbl1, Katnip, Kazn, Kbtbd12, Kbtbd3, Kbtbd7, Kcnc3, Kcnh2, Kcnip2, Kcnj9, Kcnk5, Kcnn2, Kcns2, Kctd10, Kctd11, Kctd18, Kctd20, Kctd21, Kctd3, Kctd5,
Kctd6, Kctd9, Kdf1, Kdg4, Kdm1b, Kdm3a, Kdm4a, Kdm7a, Kdr, Keap1, Khsrp, Kiaa0100, Kiaa1522, Kif17, Kif1b, Kif1c, Kif20b, Kif26a, Kif2a, Kif3a, Kifbp, Kifc2, Kin, Kiz, Klc2,
Klf10, Klf16, Klf5, Klhdc9, Klhl17, Klhl26, Klhl36, Klhl42, Klhl9, Kmt2a, Kmt2b, Kmt5a, Kntc1, Kpna1, Kpnb1, Kptn, Krabd3, Kri1, Krt80, Krtap1-5, Krtap4-25, Krtcap3, Lama1, Lamb2, Lamtor2,
Laptm4b, Larp1, Lars2, Lasp1, Lat2, Lck, Ldb1, Ldlrad3, Lefty1, Lemd1, Leng8, Letmd1, Lgals3, Lgals7, Lgi4, Lhfpl5, Lhx3, Lhx4, Lig1, Lims1, Lin28b, Lin54, Lingo1, Lipe, Llgl1,
Llgl2, Llph, Lman1, Lman2, Lmbr1l, Lmf2, Lmln, Lmna, Lmnb1, Lmtk3, Lnpep, Lnx1, Lonp2, Loxl1, Lpcat2, Lpcat4, Lpin3, Lratd1, Lratd2, Lrfn4, Lrif1, Lrig2, Lrp11, Lrrc10b, Lrrc27,
Lrrc28, Lrrc47, Lrrc56, Lrrc7, Lrrc75a, Lrrc8a, Lrrc8d, Lrrfip1, Lrrk1, Lrtm1, Lrwd1, Lsm8, Lsp1, Lsr, Lta4h, Ltbp1, Ltbp4, Luc7l2, Luc7l3, Ly6g6c, Lynx1, Lyrm1, Lyrm7, Lyrm9, Lztr1,
Lzts1, Lzts2, Lzts3, M6pr, Macf1, Macrod2, Mad2l2, Maf1, Maff, Mafg, Mafk, Maml1, Maml3, Man2b1, Man2c1, Manba, Map2k1, Map2k2, Map2k7, Map3k12, Map3k14, Map3k7cl, Map3k9, Map4, Map4k2,
Map7d1, Mapk1, Mapk15, Mapk6, Mapk8ip3, Mapk9, Mapkapk5, Mapre1, Mapre3, Marchf4, Mark3, Mark4, Maskbp3, Mast1, Mast3, Mast4, Mastl, Matn3, Mavs, Mbd2, Mbd3, Mbd4, Mbd5, Mbd6, Mblac2,
Mboat7, Mbtd1, Mbtps1, Mcam, Mcc, Mcee, Mcf2l, Mcl1, Mcmbp, Mcpt8, Mctp1, Mdc1, Mdfi, Mdh2, Mdm2, Me1, Mecom, Mecr, Med16, Med21, Medag, Mef2d, Megf8, Megf9, Meis3,
Mesd, Metap1, Metap1d, Mettl13, Mettl14, Mettl16, Mettl17, Mettl21a, Mettl8, Mettl9, Mfap3, Mfap3l, Mfap5, Mfge8, Mfng, Mfsd11, Mgam, Mgat1, Mgat2, Mgat4a, Mgat4c, Mgme1, Mgst1, Mia2, Mia3,
Mical2, Micos13, Micu2, Mid1, Mideas, Mier1, Miga2, Mis18a, Mki67, Mkln1, Mlec, Mlf1, Mlf2, Mlh1, Mlip, Mllt1, Mllt10, Mllt11, Mllt6, Mlxipl, Mlycd, Mmaa, Mmab, Mme, Mmgt2,
Mmp11, Mmp19, Mnd1, Mndal, Mnmip1, Mob1a, Mob2, Mob3a, Mob4, Mogs, Morc2a, Morc3, Morn1, Mospd3, Mpc2, Mpg, Mphosph10, Mphosph9, Mpp7, Mpv17l, Mrm1, Mrnip, Mrpl41, Mrpl43, Mrpl45,
Mrps12, Mrps15, Mrps16, Mrps21, Mrps23, Mrps26, Mrps33, Mrps6, Mrtfb, Mrto4, Msh2, Msh3, Msh5, Msl2, Msmo1, Msrb1, Mtcl1, Mtco2, Mtf1, Mtfr1, Mtg1, Mthfr, Mthfsd, Mtif2, Mtif3,
Mtmr14, Mtmr2, Mtmr3, Mtmr4, Mtmr9, Mtnap1, Mtnd1, Mtnd5, Mtres1, Mtss1, Mtss2, Mttp, Mturn, Mtx1, Muc1, Mucl2, Mvk, Mxd1, Mxd3, Mxra7, Myb, Mybl2, Myef2, Myf6, Myh14,
Myh9, Myl12b, Myl3, Myl4, Myo18a, Myo19, Myo1d, Myo1h, Myo5c, Mysm1, Myt1, Mzf1, Naa30, Naa50, Naa60, Nabp2, Nacc2, Nadsyn1, Nagk, Naip6, Nanog, Napepld, Nars1, Nat10, Nat8f3,
Nat8f5, Nav2, Nav3, Nbeal1, Nbeal2, Nbl1, Ncaph2, Nceh1, Nck1, Nckap5, Nckap5l, Nckipsd, Ncln, Ncoa2, Ncstn, Ndel1, Ndn, Ndrg1, Ndrg2, Ndst4, Ndufa5, Ndufaf3, Ndufaf8, Ndufb10, Ndufb3,
Ndufb4, Ndufb7, Ndufb9, Ndufc2, Ndufs5, Ndufv1, Ndufv2, Nectin2, Nectin3, Nedd1, Nedd4, Nedd4l, Nedd8, Nefm, Nek4, Nelfe, Nemp2, Nes, Net1, Nf1, Nfasc, Nfat5, Nfatc2, Nfe2l1, Nfe2l2,
Nfe2l3, Nfia, Nfkb2, Nfkbil1, Nfkbiz, Nfrkb, Nfyb, Ngly1, Nherf2, Niban2, Niban3, Ninj1, Ninl, Nipal3, Nkain4, Nkiras1, Nkiras2, Nod1, Nol12, Nolc1, Nop14, Nop58, Notch3, Noxo1, Npc2,
Nptn, Npy4r, Nqo1, Nr2c2, Nr2f6, Nr4a1, Nr4a3, Nr6a1, Nrbf2, Nrbp1, Nrxn2, Nsun2, Nsun6, Nt5c2, Nt5dc1, Nt5dc3, Ntmt1, Nuak1, Nucleolin, Nudt3, Nudt5, Nudt8, Nudt9, Nuggc, Numbl,
Nup107, Nup43, Nup62cl, Nup93, Nupr1, Nus1, Nxf1, Nxn, Nxnl1, Nxpe3, Nynrin, Oasl1, Obsl1, Odad4, Odf2, Ogdh, Ogfod2, Ogfrl1, Ogn, Ola1, Olfml3, Omd, Onecut1, Or10aa1, Or10ab4,
Or10d3, Or13a27, Or2h1b, Or5ac25, Or5i1, Or5p70, Orai1, Orc2, Orc4, Orc6, Ormdl1, Ormdl3, Osbp2, Osbpl10, Osbpl2, Osbpl3, Oser1, Osgin1, Osmr, Osr2, Ost4, Otub1, Otud6b, Otud7b, Oxa1l,
Oxct1, Oxsm, Oxsr1, P3h4, P4ha1, P4ha2, P4hb, Pabpc1, Pabpn1, Pacc1, Pacsin2, Pafah2, Paics, Paip1, Pak2, Pakap, Pals1, Pals2, Pam, Pan2, Paox, Paqr3, Pard3, Pard6b, Park7,
Parl, Parp3, Parva, Patz1, Pax6, Paxip1, Pbld1, Pbld2, Pbrm1, Pbx3, Pbxip1, Pcbd2, Pcbp1, Pcbp2, Pcbp3, Pcca, Pcdhb14, Pcdhb21, Pcgf1, Pcgf3, Pcid2, Pcif1, Pcnx4, Pcolce, Pcsk5,
Pcyox1, Pcyox1l, Pcyt2, Pdcd6ip, Pdcl, Pdcl3, Pde4d, Pde6d, Pdia5, Pdik1l, Pdk1, Pdk2, Pdlim2, Pdp1, Pdpk1, Pdrg1, Pds5a, Pdxk, Pdzd2, Pear1, Pelp1, Pemt, Per1, Per3, Pex1,
Pex14, Pex26, Pex6, Pfdn2, Pfdn4, Pfkfb2, Pfkfb3, Pfkp, Pfn4, Pgam1, Pgap2, Pgbd5, Pgghg, Pgls, Pgm1, Pgrmc2, Pgs1, Phactr4, Phax, Phc3, Pheta2, Phf12, Phf14, Phf19, Phf20,
Phf23, Phlda1, Phox2a, Phtf2, Phyhd1, Pi4ka, Pianp, Pias1, Pias3, Pid1, Pidd1, Piezo1, Pigh, Pigl, Pigm, Pign, Pigs, Pigu, Pigw, Pik3c2a, Pik3c3, Pik3cb, Pik3cd, Pik3ip1, Pik3r2,
Pik3r3, Pikfyve, Pin1, Pip4k2b, Pip4p2, Pip5k1c, Pitpna, Pitpnb, Pitpnc1, Pitpnm1, Pitpnm3, Pkd2l2, Pkmyt1, Pkn2, Pkn3, Pkp2, Pkp4, Pla1a, Pla2g15, Plac1, Plag1, Plat, Plbd2, Pld2, Plec,
Plekha1, Plekhb1, Plekhg1, Plekhg2, Plekhh2, Plekhm1, Plekhm2, Plekho2, Plin3, Plxnd1, Pmch, Pmm1, Pmp22, Pms1, Pnn, Pnp, Pnpla6, Pnpla7, Pnrc1, Poc1a, Podxl2, Pofut2, Pold1, Pold2, Pold3,
Poldip2, Poldip3, Pole, Pole4, Polg, Polg2, Polh, Polk, Polm, Polr1h, Polr1has, Polr2a, Polr2d, Polr2h, Polr2j, Polr3c, Polr3e, Polr3g, Polr3gl, Pomgnt1, Pomp, Pomt1, Postn, Pou6f1, Ppa1,
Ppan, Ppat, Ppcdc, Ppfia1, Ppig, Ppip5k1, Ppm1a, Ppm1e, Ppm1h, Ppm1j, Ppme1, Ppp1ca, Ppp1cb, Ppp1r11, Ppp1r12b, Ppp1r12c, Ppp1r14b, Ppp1r16a, Ppp1r18, Ppp1r21, Ppp1r37, Ppp1r3c, Ppp1r3e, Ppp1r8, Ppp2r2a,
Ppp2r3a, Ppp2r5a, Ppp2r5d, Ppp4r3a, Ppp4r3b, Ppp6r1, Pptc7, Prc1, Prdx1, Prdx3, Prdx4, Prelid3b, Prkag1, Prkar1a, Prkar2a, Prkar2b, Prkcd, Prkci, Prl2c3, Prorp, Proser2, Prpsap2, Prr15, Prr23a1, Prr5,
Prrc2a, Prrt3, Prx, Psap, Psat1, Psen2, Psma6, Psma7, Psmc2, Psmc4, Psmc6, Psmd11, Psmd12, Psmd14, Psmd3, Psme3ip1, Psmg2, Psmg4, Psph, Psrc1, Pstk, Ptcd2, Ptdss2, Pten, Ptges,
Ptges3l, Ptgfrn, Ptk7, Ptma, Ptms, Ptov1, Ptp4a1, Ptp4a2, Ptpa, Ptpdc1, Ptpn1, Ptpn14, Ptpn22, Ptpn4, Ptpn7, Ptpra, Ptprn2, Ptprz1, Pttg1, Pttg1ip, Pum2, Pus7, Pusl1, Pwwp2a, Pxmp2,
Pxn, Pxylp1, Pycr2, Pygo2, Pyroxd2, Qrich1, Qtman, Qtrt2, R3hdm1, R3hdm2, Rab11fip4, Rab14, Rab1a, Rab1b, Rab27a, Rab33b, Rab34, Rab36, Rab3a, Rab3il1, Rab40c, Rab43, Rab5if, Rab7, Rab8b,
Rabep2, Rabgap1, Rabgap1l, Rabgef1, Rabggta, Rabggtb, Rad1, Rad51ap1, Rad54b, Raet1d, Raet1e, Raf1, Rai1, Ralbp1, Ralgapa2, Raly, Ramp3, Ran, Ranbp17, Ranbp2, Ranbp3, Ranbp6, Rap1gap, Rap2a, Rapgef3,
Rapgefl1, Raph1, Rara, Rarb, Rasa4, Rasal2, Rassf10, Rassf3, Rassf7, Rassf8, Raver2, Rb1, Rbak, Rbck1, Rbfa, Rbis, Rbl1, Rbl2, Rbm15b, Rbm22, Rbm38, Rbm48, Rbm7, Rbpj, Rcan1,
Rcc1, Rcc2, Rchy1, Rcor1, Rdh5, Recql, Relb, Relch, Rell1, Rell2, Relt, Rer1, Rere, Resf1, Rev3l, Rexo2, Rfc3, Rfc4, Rfesd, Rfk, Rflnb, Rfx2, Rfx4, Rfxank, Rgl1,
Rgl2, Rgs2, Rgs9bp, Rhbdd2, Rheb, Rhebl1, Rhoa, Rhobtb1, Rhobtb3, Rhoc, Rhoj, Rhoq, Rhpn2, Rictor, Rif1, Rimklb, Rims1, Rims3, Ripk2, Rita1, Rmdn3, Rnd2, Rnf11, Rnf111, Rnf115,
Rnf13, Rnf14, Rnf141, Rnf145, Rnf152, Rnf157, Rnf167, Rnf185, Rnf187, Rnf19b, Rnf215, Rnf24, Rnf38, Rnf4, Rnf41, Rnf44, Rnf5, Rngtt, Ro60, Rock1, Rogdi, Ror2, Rora, Rpap1, Rpap3,
Rpe, Rpl10a, Rpl11, Rpl13a, Rpl15, Rpl18, Rpl22l1, Rpl36a, Rpl37, Rpl38, Rpl7l1, Rps13, Rps2, Rps20, Rps25, Rps5, Rps6ka1, Rps6ka4, Rps9, Rpsa, Rptor, Rpusd1, Rpusd2, Rpusd3, Rragc,
Rrm2, Rrm2b, Rrp1, Rrp1b, Rrp36, Rrp9, Rsad1, Rsf1, Rsrc1, Rsrc2, Rtca, Rtel1, Rtn2, Rtn3, Rufy1, Rundc1, Rundc3a, Rundc3b, Runx1t1, Rusc1, Rusf1, Ruvbl2, Rwdd3, Rybp, S100a4,
Sack1g, Sacm1l, Sall4, Samd3, Samd4, Sanbr, Sardh, Sars1, Sart1, Sav1, Saxo1, Saxo6, Sbf1, Sbf2, Sbno1, Sc5d, Scaf4, Scaf8, Scamp3, Scarb2, Scfd1, Scg2, Scg3, Sclt1, Scly,
Scn3a, Scn4a, Scrib, Scyl1, Scyl2, Sdc2, Sdc4, Sdf2l1, Sdha, Sdhaf2, Sdhb, Sdk1, Sdr9c7, Sec16a, Sec31a, Sec61a1, Sec61g, Seh1l, Selenof, Selenoi, Selenok, Selenom, Selenop, Sema3e, Sema4b,
Sema5b, Sema6c, Sema6d, Senp3, Septin10, Septin4, Septin9, Serac1, Serf2, Sergef, Serinc5, Serp2, Serpinb8, Sertad2, Sestd1, Setd2, Sez6, Sf3b1, Sfi1, Sfr1, Sfxn5, Sgf29, Sgms2, Sgsm1, Sh2b1,
Sh2d5, Sh3bgrl2, Sh3bgrl3, Sh3bp2, Sh3bp4, Sh3d19, Sh3glb1, Shank3, Sharpin, Shb, Shc1, Shfl, Shld2, Shroom3, Siae, Sigmar1, Sik2, Sike1, Simc1, Sinhcaf, Sipa1, Six1, Skic2, Skic8, Skp1,
Skp2, Slain1, Slain2, Slbp, Slc11a2, Slc12a4, Slc12a6, Slc16a13, Slc17a5, Slc19a1, Slc19a2, Slc1a4, Slc20a1, Slc22a26, Slc22a5, Slc24a4, Slc25a1, Slc25a11, Slc25a15, Slc25a17, Slc25a23, Slc25a25, Slc25a28, Slc25a29, Slc25a3,
Slc25a33, Slc25a35, Slc25a39, Slc25a42, Slc25a44, Slc25a45, Slc25a51, Slc27a3, Slc2a1, Slc2a13, Slc2a4, Slc2a6, Slc2a7, Slc2a8, Slc30a3, Slc35a1, Slc35b2, Slc37a2, Slc38a10, Slc39a13, Slc39a14, Slc39a4, Slc39a6, Slc39a8, Slc3a2,
Slc43a1, Slc43a2, Slc44a5, Slc45a4, Slc46a3, Slc48a1, Slc4a8, Slc5a3, Slc5a6, Slc60a2a, Slc66a1, Slc68a1, Slc6a16, Slc6a19, Slc6a2, Slc71a2, Slc75a1, Slc8b1, Slc9a4, Slc9a8, Slco4a1, Sltm, Slx4, Smad2, Smad4,
Smad5, Smad6, Smad7, Smap1, Smarca5, Smarcb1, Smarcc1, Smarcd2, Smg1, Smg5, Smg6, Smg7, Smg9, Smim1, Smim10l2a, Smim12, Smim14, Smim20, Smim26, Smim29, Smim8, Smpd3, Smtn, Smtnl2, Smurf1,
Smurf2, Smyd3, Snap23, Snap29, Snapc1, Snapc4, Snapc5, Snapin, Sncb, Snd1, Snrk, Snrnp200, Snrnp35, Snrnp40, Snrpg, Sntb2, Snupn, Snx1, Snx11, Snx15, Snx16, Snx17, Snx19, Snx21, Snx22,
Snx29, Snx30, Snx33, Snx5, Snx6, Snx8, Soat1, Socs3, Socs5, Sod2, Son, Sord, Sos1, Sowahc, Sox30, Sp1, Sp4, Spa17, Spaca6, Spag4, Spag7, Spag9, Spata24, Spcs3, Spdya,
Spdye4b, Specc1, Specc1l, Sphk2, Spidr, Spink10, Spint2, Spire2, Spmap2, Spmip7, Spns2, Spon2, Spop, Spout1, Spp1, Spr, Sprr2k, Spryd7, Spsb1, Spsb4, Sptan1, Sptlc2, Sptssa, Srcap, Srd5a1,
Srgap1, Srm, Srp68, Srp9, Srpk1, Srpk2, Srrm3, Srsf10, Srsf2, Srxn1, Ss18l1, Ssh2, Ssr3, St13, St3gal2, St3gal3, St3gal4, St3gal6, St6galnac4, St8sia5, Stag3, Stard4, Stard9, Stat6, Stau1,
Stc2, Steap3, Stil, Stk10, Stk11, Stk11ip, Stk3, Stk38, Stkld1, Stmn1, Stom, Stoml1, Ston1, Strada, Strbp, Stt3b, Stx11, Stx1a, Stx2, Stx6, Stx7, Stxbp2, Stxbp4, Stxbp5l, Styk1,
Styx, Styxl1, Suds3, Sulf2, Sumf2, Sumo1, Sun1, Supt16, Supt20, Supt4a, Surf4, Susd3, Suz12, Svbp, Svop, Swt1, Syf2, Sympk, Syn2, Syn3, Syngr1, Syngr2, Synj2, Synpo, Synpo2,
Syt12, Syt14, Syt9, Tab2, Tacc1, Taco1, Tada2a, Tada3, Taf12, Taf1d, Tango2, Tank, Tapt1, Tardbp, Tasor, Tatdn1, Tax1bp1, Tbc1d1, Tbc1d10a, Tbc1d10c, Tbc1d14, Tbc1d16, Tbc1d2, Tbc1d22b, Tbc1d23,
Tbc1d8, Tbc1d9, Tbc1d9b, Tbce, Tbx3, Tcea1, Tcf4, Tcf7, Tcf7l2, Tcp11l1, Tcta, Tcte2, Tctn1, Tdpoz4, Tdrd7, Tec, Tecpr1, Tecpr2, Tedc1, Tef, Tek, Ten1, Tent2, Tent4a, Tent4b,
Tent5c, Tepsin, Tex10, Tex26, Tfap2c, Tfb2m, Tfdp2, Tfrc, Tgfb1i1, Tgfbr1, Tgif2, Tgoln1, Thap7, Them6, Tigar, Tigd2, Tigd3, Tigd5, Timm22, Timm44, Timp1, Timp2, Tiprl, Tjp1, Tjp2,
Tlcd1, Tlcd2, Tlcd4, Tle1, Tlk2, Tlr2, Tmbim1, Tmbim6, Tmcc1, Tmcc2, Tmco4, Tmed2, Tmed7, Tmem101, Tmem106c, Tmem115, Tmem116, Tmem119, Tmem123, Tmem131, Tmem131l, Tmem132a, Tmem14a, Tmem165, Tmem167,
Tmem167b, Tmem168, Tmem175, Tmem183a, Tmem185b, Tmem19, Tmem192, Tmem201, Tmem217, Tmem220, Tmem223, Tmem231, Tmem237, Tmem248, Tmem263, Tmem35b, Tmem43, Tmem44, Tmem45a, Tmem50b, Tmem60, Tmem63a, Tmem79, Tmem86a, Tmem94,
Tmod4, Tmprss11e, Tmub1, Tmub2, Tmx1, Tnfaip3, Tnfaip6, Tnfaip8, Tnfrsf12a, Tnfrsf21, Tnfrsf9, Tnfsf12, Tnfsf18, Tnfsfm13, Tnik, Tnip1, Tnip2, Tnk1, Tnks2, Tnni2, Tnpo1, Tnpo2, Tnrc18, Tnrc6a, Tnrc6b,
Tns3, Tomm20, Tomm22, Tomm34, Tomm40, Tomm6, Top6bl, Topbp1, Tor1aip1, Tor1aip2, Tor2a, Tor3a, Tor4a, Tpd52l1, Tpi1, Tpmt, Tpp2, Tppp, Tpsg1, Tpst2, Tra2b, Traf4, Traj27, Trap1, Trappc2b,
Trappc3, Trappc3l, Trav13-2, Trib1, Trim26, Trim41, Trim47, Trim65, Trio, Triobp, Trip10, Trip13, Trmt10c, Trmt1l, Trmu, Trnau1ap, Trp53i11, Trpc4ap, Trpm8, Tsacc, Tsc1, Tsc22d1, Tsc22d2, Tsc22d4, Tsen34,
Tsnax, Tspan18, Tspan33, Tspan4, Tspoap1, Ttbk2, Ttc13, Ttc14, Ttc19, Ttc21a, Ttc22, Ttc29, Ttc39b, Ttc7, Ttpal, Ttyh1, Tuba1a, Tuba1b, Tubb5, Tubb6, Tubg2, Tubgcp2, Tubgcp6, Tufm, Tulp4,
Tvp23b, Twf2, Twnk, Txn1, Txn2, Txndc9, Txnl4b, Txnrd2, Tzmp1, U2af1, Uaca, Uba2, Uba3, Ubald2, Ube2g1, Ube2k, Ube2l3, Ube2l6, Ube2m, Ube2n, Ube2o, Ube2q2, Ube2w, Ube2z, Ube3a,
Ube3c, Ubl3, Ubn2, Ubqln1, Ubqln4, Ubr3, Ubr4, Ubr7, Ubtd2, Ubxn2a, Ubxn4, Uchl5, Uck1, Uck2, Uckl1, Ugcg, Uhrf1, Ulk3, Ulk4, Unc119b, Unc5a, Unc5b, Unc80, Ung, Unkl,
Upf1, Upf2, Upp1, Uqcc4, Uqcr10, Urb1, Uri1, Uso1, Usp12, Usp2, Usp20, Usp21, Usp22, Usp25, Usp3, Usp32, Usp33, Usp35, Usp45, Usp48, Usp6nl, Usp9x, Ust, Utp3, Vamp2,
Vamp4, Vamp5, Vapb, Vars1, Vasn, Vax2, Vcf1, Vcl, Vdac1, Vdac3, Vdr, Vgf, Vgll3, Vhl, Vim, Vma12, Vma22, Vmn2r65, Vmp1, Vps11, Vps16, Vps18, Vps28, Vps33a, Vps35,
Vps37a, Vps37c, Vps37d, Vps4a, Vps50, Vps53, Vps8, Vrk2, Vwa3a, Wapl, Washc1, Wbp2, Wbp4, Wdpcp, Wdr12, Wdr17, Wdr26, Wdr38, Wdr4, Wdr43, Wdr47, Wdr48, Wdr59, Wdr86, Wee1,
Wfdc3, Whr1, Wiz, Wsb2, Wscd2, Wwp1, Xaf1, Xkr8, Xpnpep3, Xpo1, Xpo5, Xpo6, Xpo7, Xrcc2, Xrcc3, Xrcc4, Xrn1, Xxylt1, Xylb, Xylt2, Yaf2, Ybx1, Ybx2, Yes1, Yif1a,
Yipf2, Yju2b, Ylpm1, Yme1l1, Ypel3, Ythdf1, Ythdf2, Ythdf3, Ywhaq, Yy1, Zbtb20, Zbtb22, Zbtb44, Zbtb45, Zbtb46, Zbtb5, Zbtb7b, Zbtb8b, Zc3h10, Zc3h14, Zc3h15, Zc3h18, Zc3hav1l, Zcchc14, Zcchc2,
Zcchc3, Zdbf2, Zdhhc12, Zdhhc16, Zdhhc18, Zdhhc20, Zdhhc3, Zeb2, Zfand1, Zfand2b, Zfand3, Zfp11, Zfp113, Zfp13, Zfp146, Zfp148, Zfp174, Zfp239, Zfp24, Zfp267, Zfp280b, Zfp281, Zfp324, Zfp362, Zfp365,
Zfp382, Zfp39, Zfp40, Zfp41, Zfp414, Zfp438, Zfp451, Zfp511, Zfp513, Zfp568, Zfp574, Zfp579, Zfp597, Zfp609, Zfp653, Zfp655, Zfp664, Zfp672, Zfp687, Zfp689, Zfp696, Zfp7, Zfp74, Zfp740, Zfp746,
Zfp768, Zfp788, Zfp804b, Zfp850, Zfp91, Zfp945, Zfp954, Zfp958, Zfp963, Zfp988, Zfp990, Zfpl1, Zfpm1, Zfr, Zfr2, Zfyve1, Zfyve16, Zfyve21, Zhx3, Zkscan17, Zkscan2, Zkscan6, Zmat5, Zmiz2, Zmym1,
Zmym3, Zmynd11, Zng1, Znhit2, Znrf3, Zp2, Zranb3, Zscan18, Zscan22, Zswim1, Zswim4, Zswim7, Zswim9, Zyx, Zzef1, Zzz3
